Organism: Homo sapiens
Source: Harmonizome dataset GeneRIF Biological Term Annotations
Set type: biological term
Association: gene-biological term associations from literature-supported statements describing functions of genes
Measurement: association by literature curation

Genes (28):
AKT1, CBX4, CDH1, CTBP1, EIF2AK3, EIF2S1, HIPK2, HNRNPK, ITPR1, KIF3B, KRAS, KRT16, KRT17, KRT6A, MALAT1, MED15, OFD1, PCSK1, PCSK2, PCSK5, PCSK6, PKD1, PKD2, PLAGL2, TP53,
TRPC1, TUG1, ZEB2

Gene list: pc2
